Organism: Homo sapiens
Source: Harmonizome dataset HMDB Metabolites of Enzymes
Set type: metabolite
Association: protein-metabolite associations by manual literature curation
Measurement: association by literature curation

Genes (34):
APOA1 APOA4 APOA5 APOB APOC3 APOE CD36 CEL CES1 CETP CPT1A CPT1B CPT2 DGAT1 DGAT2 LIPA LIPC LIPE LIPF LIPG LPL MGLL MOGAT1 MOGAT2 MOGAT3
MTTP P4HB PLB1 PNLIP PNLIPRP1 PNLIPRP2 PNPLA3 PNPLA4 SLC27A1

Gene set: TG(22:5(7Z,10Z,13Z,16Z,19Z)/14:0/22:6(4Z,7Z,10Z,13Z,16Z,19Z))
Link: http://www.hmdb.ca/metabolites/HMDB55805
